Disease: Hypotension
Species: Rattus norvegicus
Database: Rat Genome Database disease ontology annotations
Description: Abnormally low BLOOD PRESSURE that can result in inadequate blood flow to the brain and other vital organs. Common symptom is DIZZINESS but greater negative impacts on the body occur when there is prolonged depravation of oxygen and nutrients.
Identifier: DOID:9006024
Synonyms: Low Blood Pressure; Vascular Hypotension
Parent terms: is a artery disease
Child terms with annotated genes: Shy-Drager Syndrome (2); Orthostatic Hypotension (11)
Evidence codes: IAGP association of genotype and phenotype; IDA direct assay; IEP expression pattern; IMP mutant phenotype; ISO sequence orthology

Genes annotated directly (72):
- Aaas (aladin WD repeat nucleoporin): ISO from ClinVar PMID:11159947
- Ace (angiotensin I converting enzyme): ISO from CTD PMID:3544871
- Adk (adenosine kinase): IMP PMID:9435554
- Adora1 (adenosine A1 receptor): ISO from CTD PMID:15641640
- Adora2a (adenosine A2a receptor): ISO from CTD PMID:15641640
- Adra1a (adrenoceptor alpha 1A): IDA PMID:12433595
- Adra1b (adrenoceptor alpha 1B): ISO from CTD PMID:11278430
- Adra2a (adrenoceptor alpha 2A): ISO from CTD PMID:16595736
- Agt (angiotensinogen): ISO from CTD PMID:30634441; ISO PMID:9466969
- Alb (albumin): ISO from CTD PMID:11229087
- Apln (apelin): ISO from CTD PMID:30634441
- Avp (arginine vasopressin): ISO from CTD PMID:11171655
- Bdkrb2 (bradykinin receptor B2): ISO from CTD PMID:1334354; ISO PMID:9039147
- Bnc2 (basonuclin zinc finger protein 2): ISO from ClinVar PMID:25741868
- Cat (catalase): ISO from CTD PMID:15612528
- Cnr1 (cannabinoid receptor 1): IMP PMID:19295473; ISO from CTD PMID:9888857
- Crh (corticotropin releasing hormone): ISO from CTD PMID:1320258
- Crhr2 (corticotropin releasing hormone receptor 2): IDA PMID:11036160
- Ctf1 (cardiotrophin 1): ISO from CTD PMID:11304496
- Dbh (dopamine beta-hydroxylase): ISO PMID:12969876
- Drd1 (dopamine receptor D1): ISO from CTD PMID:12946566
- Drd2 (dopamine receptor D2): ISO from CTD PMID:10626749
- Edn1 (endothelin 1): ISO from CTD PMID:10399635; ISO PMID:20516397
- Edn2 (endothelin 2): ISO from CTD PMID:1309933
- Edn3 (endothelin 3): ISO from CTD PMID:1309933
- Fgf1 (fibroblast growth factor 1): ISO from CTD PMID:9233905
- Gcg (glucagon): ISO from CTD PMID:3277781
- Gria1 (glutamate ionotropic receptor AMPA type subunit 1): ISO from CTD PMID:18639534
- Grin2b (glutamate ionotropic receptor NMDA type subunit 2B): ISO from CTD PMID:18639534
- Gstm1 (glutathione S-transferase mu 1): IEP PMID:15942020
- Hesx1 (HESX homeobox 1): ISO from ClinVar PMID:19093031
- Hrh1 (histamine receptor H 1): ISO from CTD PMID:2105067
- Htr1b (5-hydroxytryptamine receptor 1B): ISO from CTD PMID:9109356
- Htr1d (5-hydroxytryptamine receptor 1D): ISO from CTD PMID:9109356
- Ifng (interferon gamma): ISO from CTD PMID:3091246
- Il1a (interleukin 1 alpha): ISO from CTD PMID:15384034
- Il1b (interleukin 1 beta): ISO from CTD PMID:15384034
- Il2 (interleukin 2): ISO from CTD PMID:8635092
- Il6 (interleukin 6): ISO from CTD PMID:15217654
- Ins2 (insulin 2): ISO from CTD PMID:1324617
- Kng1 (kininogen 1): ISO from CTD PMID:10805402
- Ltf (lactotransferrin): ISO from CTD PMID:14563657
- Maoa (monoamine oxidase A): ISO from CTD PMID:11834493
- Maob (monoamine oxidase B): ISO from CTD PMID:11834493
- Nisch (nischarin): ISO from CTD PMID:11486246
- Nppa (natriuretic peptide A): ISO from CTD PMID:2951327
- Nppb (natriuretic peptide B): ISO from CTD PMID:20339970
- Oxt (oxytocin/neurophysin I prepropeptide): ISO from CTD PMID:11171655
- Pdyn (prodynorphin): ISO from CTD PMID:1676337
- Plat (plasminogen activator, tissue type): ISO from CTD PMID:1492007
- Plau (plasminogen activator, urokinase): ISO from CTD PMID:10392865
- Plcd1 (phospholipase C, delta 1): susceptibility, IAGP PMID:1358065
- Pnoc (prepronociceptin): ISO from CTD PMID:10794074
- Pomc (proopiomelanocortin): ISO from CTD PMID:1676337
- Por (cytochrome p450 oxidoreductase): IEP PMID:15942020
- Prl (prolactin): ISO from CTD PMID:6350720
- Ptafr (platelet-activating factor receptor): treatment, IMP PMID:3011900
- Ptger4 (prostaglandin E receptor 4): IDA PMID:15201706
- Ren (renin): ISO from CTD PMID:11171655
- S100b (S100 calcium binding protein B): IEP PMID:17944636
- Scnn1g (sodium channel epithelial 1 subunit gamma): ISO from CTD PMID:11463765
- Slc9a3 (solute carrier family 9 member A3): ISO from CTD PMID:26564064
- Sod1 (superoxide dismutase 1): ISO from CTD PMID:9024144
- Spop (speckle type BTB/POZ protein): ISO from ClinVar PMID:25741868
- Sult1a1 (sulfotransferase family 1A member 1): IEP PMID:15942020
- Tac1 (tachykinin, precursor 1): IMP PMID:18337316; ISO from CTD PMID:20138590
- Tacr1 (tachykinin receptor 1): IDA PMID:19261870; IMP PMID:18337316
- Tacr3 (tachykinin receptor 3): IMP PMID:18650316
- Tnf (tumor necrosis factor): ISO from CTD PMID:10379864
- Ucn (urocortin): ISO from CTD PMID:10213916
- Vip (vasoactive intestinal peptide): ISO from CTD PMID:9881641
- Xdh (xanthine dehydrogenase): IEP PMID:9895379

Further genes annotated to more specific terms (11):
- Gnb3 (G protein subunit beta 3)
- Vcp (valosin-containing protein)
- Col4a1 (collagen type IV alpha 1 chain)
- Abcb1a (ATP binding cassette subfamily B member 1A)
- Gnas (GNAS complex locus)
- Mapt (microtubule-associated protein tau)
- Oprm1 (opioid receptor, mu 1)
- mt-Nd2 (NADH dehydrogenase 2, mitochondrial)
- Oprd1 (opioid receptor, delta 1)
- Cyb561 (cytochrome b-561)
- Hspa5 (heat shock protein family A (Hsp70) member 5)
